Organism: Danio rerio
Source: ZFIN single-gene phenotypes, by affected structure or process
Aspect: biological process

Genes whose perturbation gives this phenotype (3):
- sulf1 (sulfatase 1): (decreased occurrence) vu17Tg; vu19Tg + MO5-sulf1 ZDB-PUB-140403-4; (decreased occurrence) vu12Tg + MO5-sulf1 ZDB-PUB-140403-4; (decreased occurrence) sulf1<sa199/+> ZDB-PUB-140403-4; 1 more
- rest (RE1-silencing transcription factor): (disrupted) rest<sbu29/+>; rw0Tg ZDB-PUB-120907-15
- nkx2.2a (NK2 homeobox 2a): (delayed) vu12Tg + MO4-nkx2.2a ZDB-PUB-110110-1; (delayed) vu234Tg + MO4-nkx2.2a ZDB-PUB-110110-1

Further genes annotated to more specific terms (1):
- fzd8a (frizzled class receptor 8a)

Phenotype: spinal cord oligodendrocyte cell differentiation
The process in which neuroepithelial cells in the neural tube acquire specialized structural and/or functional features of oligodendrocytes. Oligodendrocytes are non-neuronal cells. The primary function of oligodendrocytes is the myelination of nerve axons in the central nervous system. Differentiation includes the processes involved in commitment of a cell to a specific fate.
Identifier: GO:0021529
Parent terms: is a cell differentiation in spinal cord; is a oligodendrocyte differentiation
Child terms with annotated genes: spinal cord oligodendrocyte cell fate specification (2)
